Thalassemia Minor
Homo sapiens, DisGeNET, curated associations

UMLS: C0085578
Class: Disease or Syndrome

Associated genes (12):
- HBA2 (hemoglobin subunit alpha 2): score 0.34; CTD; 1 papers
- CAD (carbamoyl-phosphate synthetase 2, aspartate transcarbamylase, and dihydroorotase): score 0.30; CTD; 1 papers
- DHODH (dihydroorotate dehydrogenase (quinone)): score 0.30; CTD; 1 papers
- EPO (erythropoietin): score 0.30; CTD; 1 papers
- HBB (hemoglobin subunit beta): score 0.30; CTD; 6 papers
- LCN2 (lipocalin 2): score 0.30; CTD; 1 papers
- TFR2 (transferrin receptor 2): score 0.30; CTD; 1 papers
- TFRC (transferrin receptor): score 0.30; CTD; 1 papers
- UMPS (uridine monophosphate synthetase): score 0.30; CTD; 1 papers
- CACNA1H (calcium voltage-gated channel subunit alpha1 H): score 0.30; CTD; 1 papers
- HAMP (hepcidin antimicrobial peptide): score 0.30; CTD; 1 papers
- HBB-LCR: score 0.30; CTD; 0 papers
